# ESC/E(Z) complex

Organism: Gallus gallus
Source: Gene Ontology annotations
Aspect: cellular component
Evidence codes: IBA biological aspect of ancestor; IEA electronic annotation; ISS sequence or structural similarity

A multimeric protein complex that can methylate lysine-27 and lysine-9 residues of histone H3. In Drosophila the core subunits of the complex include ESC, E(Z), CAF1 (NURF-55) and SU(Z)12. In mammals the core subunits of the complex include EED, EZH2, SUZ12 and RBBP4.

Genes annotated directly (12):
- SIRT1 (sirtuin 1): colocalizes with, IEA
- EZH1 (enhancer of zeste 1 polycomb repressive complex 2 subunit): part of, IBA; IEA
- SUZ12 (SUZ12 polycomb repressive complex 2 subunit): part of, IBA; IEA
- JARID2 (jumonji and AT-rich interaction domain containing 2): part of, IEA; ISS
- PHF19 (PHD finger protein 19): colocalizes with, IEA | part of, IEA
- RBBP4 (RB binding protein 4, chromatin remodeling factor): part of, IBA; IEA; ISS
- EED (embryonic ectoderm development): part of, IBA; IEA; ISS
- AEBP2 (AE binding protein 2): part of, IBA; IEA
- MTF2 (metal response element binding transcription factor 2): colocalizes with, IEA
- TRIM37 (tripartite motif containing 37): colocalizes with, IEA
- RBBP7 (RB binding protein 7, chromatin remodeling factor): part of, ISS; IEA
- HDAC2 (histone deacetylase 2): part of, IEA; ISS

Identifier: GO:0035098
Synonyms: Extra Sex Combs/Enhancer of Zeste complex; polycomb repressive complex 2; PRC2 complex
Parent terms: is a PcG protein complex; is a histone methyltransferase complex
